Organism: Homo sapiens
Source: Harmonizome dataset JASPAR Predicted Human Transcription Factor Targets 2025
Set type: transcription factor
Association: target gene-transcription factor associations predicted using known transcription factor binding site motifs
Measurement: association by computational motif search

Genes (2500):
ZNF430, H4C15, H3C7, CST8, CTSC, API5, OR4M2B, CNKSR2, AKR1C1, PPP4R4, H2BC4, OR4F17, COPS2, OR4C6, LIPH, OR11H4, IBSP, MYRFL, SLC15A5, OR8G1, PRR20E, MACIR, MAGEA8, OTOL1, UBAP1L,
ADGRL2, GYPE, NT5C1B-RDH14, DPF2, DEFB107B, OR5D14, DLC1, TRNAU1AP, GPR22, SUCNR1, RGS1, ZNF532, EHF, OR8H3, XIRP2, ASB4, IL15, P2RY14, OR5H1, TMEM52B, DGKB, USP14, DNTT, PCDHA11, ADAMDEC1,
FMO4, OR2AK2, OR4C15, FCRLB, ARID1B, OR51F2, FTO, OR5M11, RRH, OR4M1, MAP2K5-DT, BMP2, PREX2, OR5T2, EYS, KRT222, CDH19, KRTAP13-4, ITGA10, ZNG1E, OLR1, PRL, SERPINB4, SOSTDC1, SPINT4,
ADAM20, TAAR1, PLPPR2, KRTAP22-2, WASH8P, P2RY13, OR5AC2, CDC16, ZBBX, IQCJ, KRTAP20-2, TSPAN19, LRRIQ1, FAM13B, CD163L1, TCEAL6, SLITRK6, RHAG, SPECC1L, BORCS7, ARMCX5-GPRASP2, CSF2RA, PDHX, OR56B2, OR6P1,
KERA, KCNK2, CRYGS, SLC40A1, PRDX5, HTN3, DYNLT5, CHGA, SLC38A1, ACSM3, TFEC, HTN1, CDC73, CCR2, XKR3, MPZL3, FOXR1, OR5D13, POU1F1, OR11H12, ZRANB1, OR8H1, POM121L12, DTNA, ARHGEF33,
OR4Q3, OR4C3, OR4P4, UGT2A2, AFF1, BTN3A3, POSTN, MROH9, ADGRL4, OR2M3, OR10G8, SLC4A4, HECTD2, CMKLR2, CD200R1, DDI2, OR1J4, OR5D18, TRPA1, CD163, HIVEP2, STAT1, LMO3, OR2G6, CFHR3,
SERTM2, CRISP3, OLIG1, OR4C11, EYA1, OR6C3, OR2L3, OR12D2, ZIM3, KRTAP6-2, MUC15, COL3A1, STX19, CARD6, HBB, NCAM1, NYAP2, KCNMB3, CFHR4, MSR1, MOBP, PCDHA6, CAVIN4, SLCO1B1, OR8U1,
OR6C74, CHRNA9, BUB1B-PAK6, ANXA10, RGS20, OR6C2, CMKLR1, OR5K4, TMPRSS11F, CCL23, TNIP3, TLR7, SLC9B2, KLRC2, MACC1, MARCO, MNAT1, PRRC2A, H2AC11, PROX2, SCAF1, AICDA, CLRN3, CCDC54, MEP1A,
EGLN2, TRHDE, CP, PRR23D2, OR52B4, OSTN, ABCA9, COPS5, MAT2B, MRNIP, RGS21, SERPINI2, YY2, ANK2, EVI5, OR5H15, OR11H1, COLEC10, PCDHGA6, COBLL1, SLAMF7, SRFBP1, ASDURF, DGUOK, DEFB112,
OR5B12, CDH18, OR2T5, FLYWCH1, OR5H6, ATP6V1G3, KRT26, TAAR8, SGCG, AGR2, ERBIN, WDR36, SUMF2, PRRG4, KCNE2, ARHGAP11A-SCG5, DMD, PCDHA2, PALD1, FAM110B, DAB2, B3GNT6, GLIS3, NECAP1, CSRNP3,
DMTF1, ATP5PO, POLR3G, SPATA45, EPG5, HSF2, RBMS3, PIN4, SFRP4, CCDC172, IL33, RERGL, NME9, UBQLNL, MTX2, UBE2E3, CASP5, KCNJ13, KCNRG, FOXR2, CSTL1, GLYAT, FSIP1, EIF2S3B, DPPA3,
GSTO1, NECTIN3, KRTAP20-3, VN1R2, PRPSAP2, CD1E, EQTN, LYZL1, ESR2, COMMD10, IRF2-DT, MPZ, ENAM, GEN1, TMT1A, FAAH2, MRGPRX4, CRISP1, CLDN12, OR8S1, ARHGAP15, OR2L2, NLGN4Y, TMEM225B, DDR1,
DEFB127, CPAMD8, TAAR9, KRT28, CCDC91, WTAP, CBLN2, PPDPFL, C4BPA, CSTA, TFAP2D, OR5P3, ADH7, CATSPERB, HEPACAM2, OR6C68, DUT, OR4C16, ZNF268, GMNC, FASLG, TSGA13, STATH, OR8J3, RGS9BP,
ARHGAP11B, RNLS, GPR141, FAM135A, VSIG1, MRPL33, AKAP17A, CFH, ICOS, IFNW1, PPM1D, KRTAP4-9, CYP4A22, OR5B17, TMPRSS11A, PBLD, FAM25G, SLC25A46, PSEN2, SCN8A, GOLGA1, ANKUB1, PTTG2, ABCB1, MMP12,
CEACAM21, DYNAP, MYL1, OR4K13, CCL8, TMLHE, TBCEL, LINC02854, CPA2, ATP13A3, OR5L1, OR13A1, BTN1A1, ETNK1, SPDYA, DCAF8L2, A1CF, DDX3Y, LINC02762, KNL1, AKNA, SERPINB3, CD55, ZYG11A, EXOC1,
PTPMT1, KIAA0408, KPNA2, PCDHA1, ZBTB10, TUSC3, NOX4, OR52P1, RNF7, PRPS1L1, AQP4, ZNF750, ADNP2, SPMIP8, CACFD1, TRMT112, FBN2, AMY2B, SMIM19, SPACA3, PRR32, PPP1R9A, ZMPSTE24, GPRC5D, JAM3,
PTRH2, TRIM26, CEP41, FAM47B, CREB5, SLC39A8, NOTO, NUP133, RANBP3L, OR14A16, EPCIP, WDPCP, HDGF, CUZD1, TRIM42, CDK16, POLR1B, OR14K1, TAS2R30, BABAM2, WNT16, SLC39A10, UBR3, OR14J1, CSNK2A2IP,
IGSF6, OR6C75, AFTPH, HJV, RNF146, PPT1, DCN, PBX1, UBQLN2, CFAP74, CALHM5, OR1Q1, ITGA6, FBXL5, ZBED11, CTSV, BMX, AGAP4, NRP2, CFC1, PRR27, TMPRSS11D, PHF11, SMIM20, FAM47C,
IMPG2, PCDHGB7, MLF1, SSU72L5, OR5D16, KCNF1, TRPC6, FAABTP, PCDHA12, CHD3, PPP2R2B, SAMSN1, STK35, OR51L1, CLCN3, OR8G3, CEP97, EPS8, UGT3A1, TRO, REXO2, FSTL5, HAPLN1, ZFP1, SAP30,
KLHL38, EFCAB13, SPMIP7, LRRN3, ZNF678, VWA2, OR4K17, NSRP1, PFKFB2, MS4A4E, BPY2C, MRPS35, SERPINB13, MTR, NEO1, LIPI, KRT20, GYPB, FGFBP2, VAPB, ZBTB1, DRC8, OR14C36, TYW2, PSMC2,
IL1B, GPD1L, SLCO1B3-SLCO1B7, GPR87, AREG, PCDHGA11, LRRC17, SULT1E1, IDS, GPM6A, ACVR1B, LRIT3, PCDHA8, C1QTNF9, POU2AF2, VTA1, SMIM23, OR10H3, SCNN1D, SPINK5, GTF2H2C, ERICH2, LRRC69, DNM3, PCDHGA1,
ZNF608, FMC1-LUC7L2, UBN1, CPA5, NUDT15, STXBP3, SERINC2, CELA1, GRAMD2B, TLR4, OR13C8, STK31, OR10A7, LGALS9C, SNRK, OR8J1, PRCP, SERPINB7, OTX2, ARHGEF26, ZSCAN23, C8A, IFNA1, BPI, OR2B6,
DNAAF4, CDX4, ASIC5, CATSPERT, ABCA10, VPS41, SEMA3A, SHOC2, GJA9, ZNF572, ZNF445, OR5J2, SGK3, LRRC66, INSL4, HNRNPA1L3, OR10J1, RTL3, ITPRID1, IFNA7, ODAM, KRTAP20-1, P2RY10, ALDH8A1, HSFY2,
OCM2, ZXDB, NELL2, ANKRD53, ANTXR2, ADGRF4, TMEM178A, MMP8, OR8B3, TTC5, DNASE2B, PCDHB8, TRAT1, PCNX4, OR2T12, AIG1, ASAH2, PCDHGC3, ZNF484, PRKAB1, SP2, KCTD3, MCU, OR10C1, ZNF138,
PI4KB, PCDHA5, FGF12, LAMB4, AGTR2, CAMK2B, OR5A2, IL23R, OR2M2, EMB, PCDHGA10, FBXO28, NCOA7, LIN7B, PLEKHG1, MAP9, OR5AR1, SPMIP2, CENPW, PP2D1, RAB14, LDHD, OR4N5, COA6, HTATIP2,
RIMBP2, CDH13, SULT1B1, TEX101, PMP2, TRAFD1, CCDC198, ANKRD20A1, KLHL41, PBOV1, GPC6, MTNR1B, CPE, REP15, NXPE4, CCDC179, DSG4, GRIK5, TLR3, SPINK14, ABI3BP, ATF3, AKR1C4, SNTN, OR4F3,
ARMCX3, EHD3, CAPN14, EXT2, TRIM49B, NREP, RHCE, OR4K14, FIGNL1, DGCR6L, ATG13, OR2T1, RBM33-DT, CD200R1L, C1QBP, MYPN, IMPG1, FGF7, IL12RB2, NRG1, TLR2, SLC44A5, BPNT1, TEX50, CPA4,
IFNA4, ZNF701, LRRC9, PAGE2, CD300LG, TRAPPC3L, IL2, OR8G5, UGT2B15, DEFB125, CYP4Z1, IL2RA, TRIM49D2, NCAPG, INPP4A, MDFIC2, OR4S1, SPRY3, CFAP206, AGXT, ANKRD30B, PPP1R2B, IL20RB, RNASE9, PECR,
OPN3, MICU3, TNFSF13B, DSCAM, AOC3, OR10A6, OR4D1, GBP7, CDH12, LIPF, TAS2R4, NXPE2, SERF1A, SERF1B, ANKDD1B, TRIM51G, PAMR1, OR52A1, FMO3, FGF13, PPP1R1C, NPEPL1, SLC39A13-AS1, AZGP1, PMS2,
EVI2B, CADM1, OR5AL1, CYP7A1, ZNF705A, SERPINB6, ARHGEF38, DLX1, HIPK1, TRMT9B, RBM44, LDB2, ANGPTL7, MS4A2, PCDHB12, LEPROT, PCDHGA5, CROCC, LYRM7, ANKS4B, ZFAND6, APOBEC1, LARP4, WASHC4, IL21,
APELA, DENND4C, A2ML1, BCO2, TGM5, FAM229B, H2AL3, KRT12, PIGT, JADE2, MORC1, MAGED2, TESPA1, GUCY2D, TAS2R10, DNAJB6, MICAL1, EXD2, HBS1L, PTN, ARMCX5, OR2A2, OR8I2, MXD1, NEUROD6,
ANXA13, CDC14A, BPIFB4, SSU72L3, TMC3, GDAP1, FXR1, SMG8, IGFN1, ARSH, VRK2, CNTNAP2, OR52J3, GNAI3, PATE2, SPRR2A, EPYC, TRIQK, TRPC1, JCAD, KCTD4, TAAR6, ZEB2, FOXN2, LAMP5,
ZNF844, MANEA, POF1B, ZBTB33, CCL15, PRODH, FAM209A, GDF10, OR1C1, THEMIS, KRTAP3-2, UMPS, DNAJC15, AADAC, IL36RN, SKAP2, NIFK, SLC22A10, ZNF22, PTPRB, OR6C70, LRRD1, FNDC7, KIF20B, FAM184A,
LDHB, SPRR2B, MAPT, SMIM18, RBM7, ADGRL3, OR51B2, STRIP1, GPR15, SYMPK, AKAP14, CCDC18, NSF, SPARCL1, CRYM, ANKRD37, GABRR3, CFAP126, SGPP2, SLC4A1, FSBP, HELT, RAB33B, FRMD7, GRM3,
CYP3A5, GNAT3, SSR3, PCDHGB6, EPRS1, KCNJ1, CAPN13, CFAP299, PCDHGA12, PRKG1, ZNF729, TAS2R5, OR2T8, ATF6, MCF2, GZMA, PCDHB1, NPVF, PCTP, SGCZ, OR6A2, COL28A1, SLCO2B1, RAB3C, TMEM236,
COX7B, OR51V1, UBE3C, TFAP2B, KCNS3, OR10K1, AKR1C2, SERPINE3, FCAR, TCEAL1, RGS18, TDP1, OR4Q2, FCRL3, CD86, F13B, ZNF614, KRTAP19-3, WWTR1, WFDC9, CDK10, IFIT3, SMAD1, CYLC1, NMBR,
PRAMEF13, MRLN, RPL23, OR13G1, SMARCA2, SDCBP, PSMA7, SPINK1, PCDHA13, OR5M3, LMO7, IFNA8, GRPR, MYO1B, MYRIP, BBX, SLC38A6, TRMT5, PCDHA3, VCF2, SLC16A4, CLEC3A, MUC7, P2RY8, TGFBR2,
PAQR4, SPOCK1, MAPK4, ABCG1, FERRY3, MITF, KRTAP21-2, GNG2, PRKCB, APLP2, CPB1, CRISP2, OR2A42, BCKDHB, PHOX2B, SLITRK3, KCTD6, TCTN2, SMARCAD1, MED7, WFDC8, BMPER, SPRY1, AGO3, OR5T1,
CLEC4G, ZNF880, H2BC9, MALRD1, FAM216B, ZCRB1, DOP1A, SMIM10, RNASE12, NTMT2, RPA3, GABRG1, HPGDS, SLC10A4, EFR3A, CCL7, KRTAP1-4, KIF2B, QRSL1, RTN4IP1, LRRC3, OAS1, ABCE1, FGF16, GABRR2,
UQCRC2, PLA2G5, SPMIP11, ADAM7, NSG2, BCL11B, TMEM156, IHO1, OOSP2, RNF212B, VPS72, SGCA, LIPM, ECM2, SLC38A3, OR10A4, SH3BGRL, HMGN5, DDI1, OR4S2, BLOC1S1, GPHN, PWWP3B, CHST7, MYBPC1,
NDE1, MARF1, OR4C45, CD2, MGST3, ABCA8, FREM1, DEFB114, KRTAP19-7, SLFN14, IL18, ATAD5, NEDD4L, TCEAL2, ACSM6, OR5L2, KRTAP19-1, DUSP19, PTS, STOML3, DTWD1, FAM227B, OR2I1, OR6N1, TRIM68,
SPACA1, VIPR1, CNTN5, OR2A14, GBP2, SMR3A, CFAP73, DSG1, DNASE1L3, CMC4, SRI, RXFP2, GTF2F2, SLC22A9, COL19A1, OR5K3, SPEF1, ANKRD55, IFI16, EIF1, TMPRSS4, MAT1A, VCPKMT, OR5D3, ZC3H12D,
SUCLA2, ZNF317, SLCO1B3, CRIPT, CCAR1, PROX1, TAF13, MRPL10, LRRC46, SMC4, KRTAP3-3, CNTNAP4, FAM153A, NFIB, H2AC4, ST7L, GNB5, STK17A, KRT7, PLGLB1, NPIPB9, PDZD9, CFAP54, PYDC2, ANKRD6,
KRTAP4-1, OR1J1, CRLS1, BANF2, LRRFIP2, GUCA1C, TSPO2, ZNF136, OAS2, CARD18, ZNF691, DDX59-AS1, NANOS1, TAX1BP1, TXNDC9, PSMD7, GNE, SCAND1, PAPOLA, LGALS3, RPN2, TMEM234, NDRG1, OR6C65, HLA-B,
COX7A2L, CFHR2, LMNTD1, BTLA, KCNJ16, SMARCAL1, CLEC12A, SPDL1, CAPN12, ABCA6, UBE2NL, SECISBP2, TSLP, OR2D3, CLCA1, ZNF391, H2AP, ARHGEF2, RBBP8, MAGED1, ZSCAN16, LILRB1, TLR8, PKD2L2, TMEM17,
RPS6KA6, KIR2DL4, KRTAP4-6, ODF4, IFNK, DEFB116, TRIM49C, MIURF, CALCRL, ST8SIA5, KDM5D, SOX17, LYPLAL1, SLC14A2, SLC47A1, ZNF561, CCDC81, SDR42E2, OR2F2, ACKR4, LANCL3, YAP1, CRYGC, ASB17, PRPF38A,
PIK3CG, DAPK2, CNGB3, TP63, ADAM18, FABP4, ZNF85, SCARB2, OR4A5, PAGE2B, GCG, KRTAP20-4, SMCO1, DYRK1A, OR4C13, MNDA, ADGRF5, AP4S1, NPPC, ABHD4, HPCAL1, SCML4, PDPK1, VN1R4, ZNF275,
C1D, HNF1A, CYP1B1, GRXCR2, PTP4A1, REPIN1, NDNF, OOSP4B, PCDHGB2, JADE1, KGD4, LGSN, H1-4, TJAP1, SH3RF2, FGA, TCEAL7, PPM1E, DAOA, CUBN, ZKSCAN2, CORO7-PAM16, GRHPR, OR2T35, PCDHB2,
F9, VSTM2A, SMARCA5, KRT24, LRRC19, CSN1S1, GSTA5, IAPP, LCE1F, TSHB, ERCC6, LOC100996750, OR52E5, COL4A2, KIF5A, CCM2, GET1, DBF4B, NXF2B, DOC2A, NEU3, MACROH2A2, TOPBP1, MMAA, OR7E24,
RIC1, CHEK1, UBXN4, OR8B8, TFB2M, OR1L6, CCL18, OR2K2, THBS1, IGFL2, GTPBP8, RAD50, CRISPLD2, RPS27A, DNAJB7, MCM8, OR8H2, TAS2R3, OR13C9, OR8J2, GDPD4, MSANTD3-TMEFF1, GNL3, DCAF16, PPP1R42,
DCPS, MTURN, CENPVL1, PIF1, AGPS, NFE2L2, PLA2G2D, IFNA16, ARHGEF7, CCDC60, RBM33, KICS2, ANKRD22, CYGB, ASB18, PGC, DDX56, MORF4L2, OR52N1, ZNF197, NKAP, IFNA17, OR2T33, SIN3B, IL13RA2,
OR1L8, TMEM212, TIMD4, OR2C3, DDX10, TPD52, KCNIP1, RB1CC1, GAPT, IGIP, LPA, TTR, CCDC185, GOLGA7B, CLRN1, RPL21, FANCM, FKBP3, INSYN2B, OR4N4, OR4N4C, GPX6, JPT1, KRTAP19-5, OR6N2,
OR10J4, SPAG1, HTRA4, PAFAH1B1, ATP5PB, TBCE, SS18L2, SLC2A2, CCDC85A, OR2T27, KLF5, CD300LB, SUZ12, ZNF664, GSG1, C1QTNF7, GPT2, OR9H1, PTPRF, SLC26A7, ZSWIM8, OR5AK2, CAPZA2, CNTN6, RPL4,
AWAT1, CXCL11, UBXN2B, HIKESHI, CCNA1, ADIPOQ, KPLCE, MYOM1, SOCS2, TRPS1, PLEKHS1, TBX15, RPTOR, KCNU1, TNIP1, FGFR4, ZNF543, CEP290, NFATC4, HLA-DPA1, OR4B1, ZFP64, UNC5D, PPP1R3C, PACRGL,
TSR2, PMEL, TTC8, SLC9A4, PXDNL, HLA-DMB, WDR26, ST8SIA4, KLRB1, SERPINC1, VN1R1, SOCS4, DDX18, ENPEP, CTXN2, UGT2B28, NAA35, CYBRD1, BDNF, KLHL12, CRYAB, LRTM3, TOX4, SOCS6, MRAP,
IKZF3, CYP3A7-CYP3A51P, OR4K2, TMEM106A, DNPEP, PALLD, LUZP2, HTR1E, GALNT3, RDM1, TMED9, CACNG3, SPNS1, OR7A5, OR7C1, LRIF1, DEFB108B, USP30, RNF138, OVCH2, LRCH4, H2AC6, C5AR1, IGSF5, DLK1,
POU6F1, RADX, LNX1, CTNNB1, LPL, ZNF225, MOB4, AIMP2, TRIM49, POLM, H2BC18, PURA, PCDHB5, ZKSCAN3, TMPRSS11E, KCNJ6, FYRD1, DIRAS3, RARS1, CALHM4, HADH, BEST3, FRMPD4, TMEM131L, EID1,
ARPP21, RBL1, H2BC21, H2AC20, SCYGR6, RRAS, ZNF354C, SSU72L6, RNF43, MYADML2, TMSB4X, ADAT2, YTHDC2, TNPO1, S100PBP, RXRG, SRSF8, KLHL10, H2BC12, H2AC12, TASOR2, TAS2R19, SPINK8, TMEM101, KAT14,
H2BC3, DCSTAMP, PPP1R10, MED12, ZNF621, STX7, CELF2, SPIN2A, DAZL, REL, ATF7IP, IL31, DYTN, H2BC11, ZNF549, NUBPL, WFDC10A, METTL9, MYH14, DDX50, IL19, RPE, GNPDA2, CABLES1, RGPD4,
NUP35, CRYBG1, AMY2A, OR5M1, SPINK7, HFE, MOSMO, FBXO25, IFIT1B, UBN2, TRIM22, SPTLC3, S100G, MRS2, OR4D6, RBMX2, CPM, CD28, PLEKHG2, OR5M9, RGMB, PCDHGB5, LRRC72, NPIPB11, NPIPB12,
MRPL47, NDUFB5, PSMC1, NOMO1, SPDYE5, SPDYE21, TMED10, ZNF613, SERTAD4, SPINK13, TEX19, LRRC4C, GUCY1A1, SLFN12, ABHD12B, IL36G, GLYATL1B, CHIC1, SLC35F3, ZBED8, CMTM8, LGALS9, FZD6, ITFG1, MON1B,
MT1F, TRIM64, BASP1, ENPP6, TRIM51, AHR, ZNF728, TYRP1, TRIM77, LPXN, ITGB5, HRH4, VN1R5, CD84, CPNE2, TBC1D8B, STRIT1, GLT6D1, NUDT4B, EIF2S3, RBL2, TYRO3, SLC34A2, RSL24D1, ATAT1,
LCE7A, OR6C76, RFESD, DYNLT3, MGAT4C, TLCD4, OPN5, DEFB105A, NUBP2, SRPX2, NAALADL2, MAGEA9, TAF11L11, IARS1, MYH8, RTL9, TMED7-TICAM2, TMCC2, GLMN, VNN2, DNAH5, CDKAL1, COL14A1, SRPRB, BEND3,
CPSF6, UTP15, ANKRA2, DOK4, CCDC177, CSRP1, ASXL1, BMP5, MAGEA12, CSAG1, PEX39, SLC19A3, BICRAL, SPAG11A, CCDC47, ZNF175, ZKSCAN8, KNG1, HSD17B13, FKBP1C, ANP32B, ZNF84, ZBTB42, BAG3, C1QTNF2,
METTL21C, DNAJC5B, KIF3B, PNKD, EME1, MRPL41, SLC37A3, RAB19, MBD3L5, RAB27B, ALDH1L2, RPA4, NEK1, CAPNS1, ADAMTS19, XNDC1N, GFI1B, DUS4L, SNX4, PPP1R12B, OR4L1, ZNF92, TTPAL, ZNF681, WDR31,
PTMS, OR2A5, FCF1, AREL1, SFTPA2, ZNF771, CEACAM18, NVL, IRF1, BANP, GPR34, MCM10, GLRB, MGAT5, UGT2A1, CXCL3, ZNF735, TRIM6-TRIM34, PMCH, GCM1, NLRP6, PSORS1C1, PCDHGA7, UROC1, IGFL4,
STAP1, TARS1, TBR1, LNC-LBCS, OBI1, PRNP, NSMCE2, PEX14, SACK1F, MARCKS, NANOG, GOPC, ZNF160, TMEM144, NME7, RORB, FUT8, RUBCN, HOMEZ, SYPL2, CCP110, POU6F2, RBPJL, UBASH3A, RSPH4A,
FGB, DTHD1, REG3G, AGXT2, ARHGAP42, PLEK, PIAS1, FRK, GABRA6, TEX47, TBC1D22B, PRH2, NBDY, ZNF536, OR51E2, OR51C1, NMUR2, ZFP42, ITGA9, ZPLD1, ALG13, PRAMEF14, SATL1, ZNF711, AQP9,
OR6C6, TRIM64B, SLC10A5, JCHAIN, SYTL5, TPH2, SIL1, OR10AG1, MRAS, CUL4B, MYLK4, COMMD5, SLC1A3, SLC7A3, DUSP5, CTNNA1, KLHL15, CDC42SE2, OR2G3, SMIM9, SLC10A2, OR3A3, TINAG, EFCAB11, GABRA2,
RGL4, AMBN, OR52E2, PKNOX2, LCE2B, MRPL54, ZFHX3, OLAH, HSPB8, PITX2, OR9Q2, LRGUK, CCDC125, TBC1D22A, ZNF776, STARD3NL, OTUD6A, TRMT11, PLAC1, AASDHPPT, FGL1, CAPNS2, CLCN5, VXN, SEC23B,
ZCCHC4, IQCF2, OR5I1, LGALS16, BSPRY, SERPINA9, FCGR2B, CFAP65, SCOC, KLRF2, CBR1, ADA2, STS, SMAD4, OR4K1, PAX9, HSFY1, RTCB, OMD, LUM, TGM3, PRELID3A, GARS1, ADPRH, FAM162A,
CDADC1, ERGIC1, OR51A7, CXCL6, PCDHB16, BHMT2, MTMR2, CR1, WNT8A, SIKE1, ZNG1F, TEK, DHRS9, LACTBL1, FSD2, RAD51AP1, METTL5, LPAR4, CDH10, SERPINB11, SPZ1, MMP17, ZNF286A, REG1A, OR10K2,
TRMO, ERCC6L2, SIRPA, BEND4, GPR82, FSHB, RGPD1, CD226, DNAJB13, PTH2R, CCL27, ADAM28, PYDC1, RIDA, CALHM6, HSD3B2, MC2R, ATP12A, CLEC1B, NUDT6, GOSR2, DCAF11, ERBB2, PGAM4, SCN2A,
LMOD2, EEF1A1, HSFX3, AAR2, PABIR1, PIAS2, OR1S1, ANKFN1, ARID5B, SCN10A, ABCC2, SNX31, CNOT10, TAS2R9, OR2L8, OR8K3, OR2L13, TMPRSS2, OMG, ACTN2, MRAP2, MYH1, LCE3C, PLPPR3, FAM43A,
SLX4IP, TMEM72, PRKCI, ZDHHC2, SERPINA3, HTR3B, ASB14, DEFB110, LGALS8, MPEG1, MAD1L1, SYT12, PGBD1, NDUFV2, NEXN, LYZ, LANCL2, TUBA8, GPA33, OR5H14, PYHIN1, EPC1, RFPL4AL1, XCL1, OR1F1,
OR10A5, MYCT1, TCERG1, RUNDC3A, SGTB, DACT1, OR14L1, SLC5A7, LYRM1, ANKRD1, CKAP2L, EFCAB5, H3C13, LMOD3, ATP1B4, ST6GALNAC5, CCDC14, KRTAP22-1, CKAP4, CCDC174, TEX26, CABP5, RGS5, WDR76, MFAP1,
CD1B, RNF180, GRID2, CSHL1, UAP1, RNASEL, ZNF546, JAM2, NOBOX, FAM177B, ST8SIA1, SLC23A1, CYLC2, EIF2B2, ABCF1, MRPL1, PPARGC1A, ZDHHC22, SULT1C3, NOMO3, MFSD11, OR4A47, OR2T2, SCHIP1, OR51M1,
SMAD5, DDX20, DKK2, SLC4A9, TRIM43, CXCL13, SPSB4, PCF11, ZNF714, SFTPA1, TLR1, TLR6, LIX1L, SGMS2, LPO, CHRNA6, PDE8B, KLHL20, MMP7, KCTD18, PPP3R2, STN1, UGT2A3, PIBF1, PTPRZ1,
VANGL1, LNCOG, SPDYE14, WDR3, DDHD2, COMMD4, FDCSP, GYS2, PLET1, SCCPDH, ST18, IPO5, HMGXB4, ZNF221, OR13F1, IRAG2, UNC93B1, PCDHGA8, GMNN, ABCB8, MTMR11, NEK5, DMRTA1, OR6K3, ZNF449,
PRELID3B, THSD1, GABRG2, MKRN2OS, ZFHX4, PSKH1, HSD17B6, CCDC61, GJD3, SACS, CYP2B6, SUN3, PLSCR2, HEPN1, NAPG, KRT25, CCNG2, SCPPPQ1, ARL14EPL, CCNI2, GPRC6A, PRMT1, OR11H7, ECPAS, TSLIG1,
PCDHB13, CLK4, ATXN7L3B, ZNF486, SERPINB5, DUSP28, KLF17, RETREG2, KRTAP6-1, PSMA6, ZNF211, ANGPTL5, YJU2B, MYH10, SPATA31E1, SSBP3, BMAL1, COX15, HDGFL1, OR10J5, HMGB4, TNFRSF11B, OR5B21, FABP12, FBXW8,
PPFIA4, NLGN1, NPNT, CD1C, HLA-DOB, LRRCC1, FBXO9, PXK, DEK, ANKRD26, GNAL, MS4A6E, TBC1D8, CNOT11, MAP2K4, CDC37L1, SLC5A4, PDE4B, SEPTIN2, BRMS1L, TECTA, CCDC192, TCP11X1, RARB, VWC2L,
ZNF530, TEX11, ATP13A5, PPT2, ATF7IP2, DTD1, DIAPH2, COPS3, MUC13, LSM6, PRRG1, CD101, TENT2, VCX, GNG11, RINL, ART4, GMPR2, TAS2R16, DTX4, NAALAD2, OR1G1, GNRH1, SLC27A2, MMD2,
REELD1, OR56B1, CREB3L4, KIFAP3, CHAF1A, HTR2A, COL4A6, CLEC16A, PLEKHM2, ZFP69, OR8U3, BIRC3, DRD3, CFAP251, TRIM3, ZNF212, TSEN15, ATXN3L, FCGR2C, CGRRF1, LDLR, BIVM-ERCC5, BIVM, POGLUT2, ITFG2,
ZMYM4, GMCL1, MFN1, LIX1, OR2L5, CHL1, OTOGL, CRTAM, UGT2B10, GPR12, TXNIP, OR10D3, IL17RD, YAE1, GCNT7, OR52K1, RGS2, LRRK2, CFAP47, P2RY2, PSMB6, KIAA0232, SEH1L, FLG, ATP1B2,
OR4F15, PCDHB4, INSC, ZSCAN12, ZNF705D, NELL1, IQCB1, DMAP1, FETUB, ARSK, SKIC3, VPS52, RPS18, PCDHA4, GSTK1, MKRN3, ARHGAP11A, TAS2R8, SLC9A9, EFCAB7, GARIN6, DEFA5, TGFB2, RABGAP1L, SLC4A5,
TM4SF20, TAS2R41, DEFB105B, TGFBR3, ABCA4, RRP15, PSD4, ABT1, OR13C5, NIT2, MS4A3, DEFB106A, MSH4, ZNF90, TMSB10, KIAA0319, MTHFD2L, POLR1H, OR2A12, METTL13, NHLH2, BTG4, PLCD4, PDGFRL, FBXO40,
HTATSF1, SULF1, ACSL3, RPL14, SCAMP1, SEMA6D, CD9, PRMT8, MECP2, ZNF689, OR2M7, DYRK3, PHF24, DEFB104B, DEPTOR, TSKU, PITRM1, ILF2, C1GALT1, NPIPB3, NPIPB4, SEMA6A, CACNA1A, BROX, CAV2,
CHMP4B, LRRC8C-DT, PRKD1, CFAP161, USP47, PLEKHH2, SEC61A1, GIMAP5, CLRN2, GFRAL, PCDHA7, MAS1L, EXOSC10, TAS2R7, ZNF474, ZNF475, IFITM2, SMCO3, AKTIP, FSHR, NTM, HLF, SREK1IP1, OR5K2, FOXG1,
ALDH1B1, TMIGD3, MYOT, MOCS2, HPX, RUFY1, GPX5, OR10X1, ZNF483, KLHDC10, MIER3, PNLIPRP3, PRXL2A, MAGEB1, ZBTB8A, EVA1A, OR2A1, MARS2, TMPRSS15, YPEL5, CYSLTR2, CIRBP, TMEM45A, YWHAQ, SERPINB8,
CTXN3, GPR171, PHTF2, ACOX3, BMP10, SH3GLB1, TAS2R46, ARHGAP28, KLRC4-KLRK1, DEFB118, CRABP1, GJC3, OR1S2, MNT, THAP3, BCL2L2, EBLN2, KMO, TNNT2, KRTAP9-7, IFNA13, RGS4, SLC8A1, DNAH10, ZNF451,
COL5A2, SLC35A1, MAGEB18, HSPA2, LCOR, HMGCR, MUC19, IFNA14, CCDC43, CDC20B, TMEM126A, AGPAT4, MYF6, ATG4D, SLC45A2, GKN2, CD83, FUT4, PIWIL4, PHF6, LRRC2, DEFB132, LACTB, GNAO1, OR2W3,
ASB5, OR6C1, SRRM1, FOLH1, UBE2A, ATL1, CTNNA2, OR51B4, FPGT-TNNI3K, FLAD1, TUFT1, ZC2HC1B, INTS10, DKC1, TMEM184C, TEKT1, GJB5, ATMIN, OR4K5, POLR1E, NUP205, HNRNPA1L2, COG6, OR2A4, PRR12,
FHIP2A, ELAPOR1, TXNDC8, DEFB130B, SCG2, LIPJ, ZNF331, GPAT4, FAM228A, HERC3, CLIC5, INSL5, KCTD15, RXFP1, PPP1R36, CELF1, NDUFS3, UGT1A7, PRDM9, TRIML1, OR1N2, LYVE1, MRPS30, APBA2, RSPH9,
FOXB1, PLAC8L1, YY1, LHX8, PLA2G4A, GPN1, PKIA, CCN5, PLAG1, MTDH, RHOT1, CCDC152, PRPF19, GRIA1, PIR, DPPA4, HBD, ETAA1, FATE1, LY86, TTLL1, COL6A3, NKTR, SYT1, HADHB,
PCDHB10, IPO7, SUDS3, ARCN1, FYCO1, TG, CMTR1, IFT81, RPAP3, PFKM, SEMG1, BMP6, MAPKAPK2, TAGLN3, ENTREP1, SLC12A3, DSPP, TRIM55, ANO7, SPC25, NINJ2, CNST, OR2J3, DNAH11, RAD51,
TMED3, PARD3, TMIGD1, DCBLD1, MMP10, FRRS1, SMR3B, OR8K1, KRTAP21-1, NXF3, KRTAP26-1, OR8B4, DDX25, LCLAT1, CUL4A, CABS1, CCL4L2, CCL4, NPIPA5, F11R, FKBP14, QTRT2, RAB3GAP1, FUBP3, LRRC52,
RORA, KIR2DS2, KIR3DL1, IL9, PPFIBP1, GTSF1, USP50, PF4V1, FIS1, RSPH14, PPP1R21, GOLGA8S, GOLGA8F, MAGEH1, CT83, PXYLP1, KRTAP10-11, MAGIX, TMEM169, DYNC2LI1, GPAM, USP26, HIGD1C, MC4R, ANO1,
VKORC1L1, MGAM, TTC39C, ASB15, OR10G4, CHRFAM7A, KHDRBS2, LSM12, MEF2C, BCAS2, COX7A2, SUGCT, TMEM174, PHC1, FAM234B, ATP10B, TRMU, PNPLA1, MSTN, GPR42, ERGIC3, FOXD4L4, FOXD4L1, FOXD4L3, ATP2C1,
RPTN, KRTAP7-1, SLC31A2, UTRN, IYD, PLAC8, TRAK2, NUTM2G, MGME1, DYNC1I2, OSTC, CPB2, SLC25A38, FBXO38, SLC31A1, STAT2, ZSWIM5, CLDN8, POU2F1, MTG1, FAM174B, OARD1, RAP1GAP2, OR2J1, CETN1

Gene set: POU3F1
POU class 3 homeobox 1.  (NCBI Entrez Gene Database, 5453)
Link: https://ncbi.nlm.nih.gov/gene/5453
